Organism: Homo sapiens
Source: DSigDB
Evidence: ChEMBL activity

Targets (3):
- APEX1 (apurinic/apyrimidinic endodeoxyribonuclease 1): Potency 14125.4 nM; Potency 7079.5 nM
- TDP1 (tyrosyl-DNA phosphodiesterase 1): Potency 17782.8 nM
- APOBEC3G (apolipoprotein B mRNA editing enzyme catalytic subunit 3G): IC50 36100.0 nM

Compound: p-benzoquinone
